# D-mannose binding

Organism: Xenopus laevis
Source: Gene Ontology annotations
Aspect: molecular function
Evidence codes: IEA electronic annotation; ISS sequence or structural similarity

Binding to mannose, a monosaccharide hexose, stereoisomeric with glucose, that occurs naturally only in polymerized forms called mannans.

Genes annotated directly (2):
- colec11.L (collectin subfamily member 11 L homeolog): enables, ISS
- igf2r.L (insulin like growth factor 2 receptor L homeolog): enables, IEA

Identifier: GO:0005537
Parent terms: is a monosaccharide binding
